ATP binding cassette subfamily G (ABCG)
Homo sapiens, HGNC gene groups

References: PMID:8894702.

Identifier: HGNC group 811
Parent terms: subgroup of ATP binding cassette transporters (ABC)

Members (5):
ABCG2, ABCG1, ABCG4, ABCG8, ABCG5
